Organism: Homo sapiens
Source: Harmonizome dataset GO Biological Process Annotations 2015
Set type: biological process

Genes (15):
- CEACAM5 (CEA cell adhesion molecule 5)
- MYOCD (myocardin)
- PLPP7 (phospholipid phosphatase 7 (inactive))
- NKX2-5 (NK2 homeobox 5)
- CXCL10 (C-X-C motif chemokine ligand 10)
- HDAC1 (histone deacetylase 1)
- BHLHE41 (basic helix-loop-helix family member e41)
- NOTCH1 (notch receptor 1)
- CFLAR (CASP8 and FADD like apoptosis regulator)
- BHLHA15 (basic helix-loop-helix family member a15)
- HDAC4 (histone deacetylase 4)
- IL36G (interleukin 36 gamma)
- HDAC3 (histone deacetylase 3)
- HDAC5 (histone deacetylase 5)
- XBP1 (X-box binding protein 1)

Set: negative regulation of myotube differentiation
Any process that decreases the frequency, rate or extent of myotube differentiation. Myotube differentiation is the process in which a relatively unspecialized cell acquires specialized features of a myotube cell. Myotubes are multinucleated cells that are formed when proliferating myoblasts exit the cell cycle, differentiate and fuse. (Gene Ontology, GO_0010832)
Link: http://amigo.geneontology.org/amigo/term/GO:0010832
